Sorex alpinus: curated Gene Ontology annotations
Source: UniProt-GOA
Evidence codes: ISS sequence or structural similarity

mitochondrial inner membrane (cellular component, GO:0005743)
- MT-CYB (Cytochrome b): located in, ISS
